Disease: brachial plexus neuropathy
Species: Rattus norvegicus
Database: Rat Genome Database disease ontology annotations
Description: A peripheral nervous system disease that is characterized by damage to nerves in the upper shoulder of the brachial plexus, an area where nerves from the spinal cord branch into the arm nerves.
Identifier: DOID:3690
Synonyms: brachial plexopathies; Brachial Plexopathy; Brachial Plexus Disease; brachial plexus diseases; Brachial Plexus Disorder; brachial plexus disorders
Parent terms: is a neuropathy
Child terms with annotated genes: amyotrophic neuralgia (1); brachial plexus neuritis (1)
Evidence codes: ISO sequence orthology

Genes annotated directly (1):
- Lztr1 (leucine zipper like post translational regulator 1): ISO from ClinVar

Further genes annotated to more specific terms (1):
Septin9
